# ATRAID

Organism: Homo sapiens
Source: miEAA, NPInter mature

microRNAs (3):
hsa-miR-328-3p, hsa-miR-330-3p, hsa-miR-6835-3p
